Organism: Rattus norvegicus
Source: PathWhiz, Enrichment Map gene sets
Note: members projected from human orthologs

Genes (41):
- Adra1a (adrenoceptor alpha 1A)
- Atp1a1 (ATPase Na+/K+ transporting subunit alpha 1)
- Atp1a2 (ATPase Na+/K+ transporting subunit alpha 2)
- Atp1a3 (ATPase Na+/K+ transporting subunit alpha 3)
- Atp1a4 (ATPase Na+/K+ transporting subunit alpha 4)
- Atp1b1 (ATPase Na+/K+ transporting subunit beta 1)
- Atp1b2 (ATPase Na+/K+ transporting subunit beta 2)
- Atp1b3 (ATPase Na+/K+ transporting subunit beta 3)
- Cacna1a (calcium voltage-gated channel subunit alpha1 A)
- Cacna2d2 (calcium voltage-gated channel auxiliary subunit alpha2delta 2)
- Cacnb1 (calcium voltage-gated channel auxiliary subunit beta 1)
- Chrna4 (cholinergic receptor nicotinic alpha 4 subunit)
- Chrnb2 (cholinergic receptor nicotinic beta 2 subunit)
- Dnajb11 (DnaJ heat shock protein family (Hsp40) member B11)
- Drd1 (dopamine receptor D1)
- Erp29 (endoplasmic reticulum protein 29)
- Fxyd2 (FXYD domain-containing ion transport regulator 2)
- Grin1 (glutamate ionotropic receptor NMDA type subunit 1)
- Grin2a (glutamate ionotropic receptor NMDA type subunit 2A)
- Hspa5 (heat shock protein family A (Hsp70) member 5)
- Htr1a (5-hydroxytryptamine receptor 1A)
- Hyou1 (hypoxia up-regulated 1)
- Kcnd2 (potassium voltage-gated channel subfamily D member 2)
- Oprm1 (opioid receptor, mu 1)
- Pcsk2 (proprotein convertase subtilisin/kexin type 2)
- Pdia2 (protein disulfide isomerase family A, member 2)
- Pdia4 (protein disulfide isomerase family A, member 4)
- Pdia6 (protein disulfide isomerase family A, member 6)
- Pomc (proopiomelanocortin)
- Scn10a (sodium voltage-gated channel alpha subunit 10)
- Scn1b (sodium voltage-gated channel beta subunit 1)
- Sdf2l1 (stromal cell-derived factor 2-like 1)
- Slc6a2 (solute carrier family 6 member 2)
- Slc6a3 (solute carrier family 6 member 3)
- Slc6a4 (solute carrier family 6 member 4)
- Ugt1a1 (UDP glucuronosyltransferase family 1 member A1)
- Ugt1a2 (UDP glucuronosyltransferase 1 family, polypeptide A2)
- Ugt1a9 (UDP glucuronosyltransferase family 1 member A9)
- Ugt2b1 (UDP glucuronosyltransferase 2 family, polypeptide B1)
- Ugt2b35 (UDP glucuronosyltransferase 2 family, polypeptide B35)
- Ugt2b7 (UDP glucuronosyltransferase family 2 member B7)

Pathway: Morphine Action Pathway
Identifier: PW000412
